# squalene synthase [NAD(P)H] activity

Organism: Xenopus tropicalis
Source: Gene Ontology annotations
Aspect: molecular function
Evidence codes: IBA biological aspect of ancestor; IEA electronic annotation

Catalysis of the reaction: 2 (2E,6E)-farnesyl diphosphate + H+ + NAD(P)H = 2 diphosphate + NAD(P)+ + squalene.

Genes annotated directly (1):
- fdft1 (farnesyl-diphosphate farnesyltransferase 1): enables, IEA; IBA

Identifier: GO:0051996
Synonyms: presqualene synthase activity; presqualene-diphosphate synthase activity; squalene synthase activity
Parent terms: is a prenyltransferase activity
